# positive regulation of spindle checkpoint

Organism: Homo sapiens
Source: Harmonizome dataset GO Biological Process Annotations 2025
Set type: biological process
Association: gene-biological process associations from curated gene annotations
Measurement: association by literature curation

Any process that increases the rate, frequency, or extent of the spindle checkpoint, a cell cycle checkpoint that delays the metaphase/anaphase transition until the spindle is correctly assembled and oriented, and chromosomes are attached to the spindle. (Gene Ontology, GO_0090232)

Genes (12):
AURKB, BIRC5, CDCA8, DYNC1LI1, GEN1, INCENP, KNL1, MAD1L1, MAD2L1, NDC80, TPR, XRCC3

Link: http://amigo.geneontology.org/amigo/term/GO:0090232
